# SUMO binding

Organism: Nakaseomyces glabratus CBS 138
Source: Gene Ontology annotations
Aspect: molecular function
Evidence codes: IEA electronic annotation

Binding to the small ubiquitin-like protein SUMO.

Genes annotated directly (1):
- UFD1 (polyubiquitin-binding protein UFD1): enables, IEA

Identifier: GO:0032183
Parent terms: is a ubiquitin-like protein binding
